Disease: Congenital vertical talus, unilateral
Species: Homo sapiens
Database: Orphanet rare diseases and associated genes
Identifier: ORPHA:295201
Parent terms: is a Congenital vertical talus

Associated genes (1):
- HOXD10 (homeobox D10): disease-causing germline mutation(s)
